Gene set: HP_HYPERESTHESIA
Species: Homo sapiens
Database: MSigDB 2026.2.Hs, Human Phenotype Ontology
Description: Hyperesthesia. Increased sensitivity to stimulation, excluding the special senses, which may refer to various modes of cutaneous sensibility including touch and thermal sensation without pain, as well as to pain. [PMID:33085272]
Exact source: HP:0100963

Members (8):
ATL1, COL1A1, FDXR, GALC, HRAS, NF2, NTRK1, PSAP
